Gene set: cuticle chitin biosynthetic process (GO:0006035)
Species: Drosophila melanogaster
Database: FlyEnrichr library GO Biological Process GeneRIF Predicted zscore
Set type: genes predicted for the term from their co-expression with genes already linked to it

Genes (90):
- 18w (18 wheeler)
- Act5C (Actin 5C)
- Ance (Angiotensin converting enzyme)
- ara (araucan)
- B-H1 (BarH1)
- bowl (brother of odd with entrails limited)
- br (broad)
- Cad96Ca (Cadherin 96Ca)
- Cad99C (Cadherin 99C)
- CBP (sarcoplasmic calcium-binding protein)
- ci (cubitus interruptus)
- Cirl (Calcium-independent receptor for alpha-latrotoxin)
- ck (crinkled)
- Dlish (Dachs ligand with SH3s)
- Dll (Distal-less)
- dlp (dally-like)
- Dredd (Death related ced-3/Nedd2-like caspase)
- drl (derailed)
- ds (dachsous)
- Duox (Dual oxidase)
- dx (deltex)
- ec (echinus)
- ed (echinoid)
- Edg84A (Ecdysone-dependent gene 84A)
- Egfr (Epidermal growth factor receptor)
- Eogt (EGF-domain O-GlcNAc transferase)
- esn (espinas)
- exp (expansion)
- eyg (eyegone)
- Fas3 (Fasciclin 3)
- fj (four-jointed)
- fng (fringe)
- ft (fat)
- fw (furrowed)
- fz2 (frizzled 2)
- Gfat1 (Glutamine:fructose-6-phosphate aminotransferase 1)
- Gli (Gliotactin)
- grh (grainy head)
- gukh (GUK-holder)
- H15 (H15)
- hbs (hibris)
- hh (hedgehog)
- ihog (interference hedgehog)
- Inx2 (Innexin 2)
- Inx3 (Innexin 3)
- ken (ken and barbie)
- kkv (krotzkopf verkehrt)
- klar (klarsicht)
- knk (knickkopf)
- m (miniature)
- mew (multiple edematous wings)
- mth (methuselah)
- mthl5 (methuselah-like 5)
- N (Notch)
- Nep2 (Neprilysin 2)
- Nrg (Neuroglian)
- Nrx-IV (Neurexin IV)
- obst-A (obstructor-A)
- ogre (optic ganglion reduced)
- Osi21 (Osiris 21)
- pk (prickle)
- Ptp10D (Protein tyrosine phosphatase 10D)
- qsm (quasimodo)
- rols (rolling pebbles)
- rt (rotated abdomen)
- sano (serrano)
- sas (stranded at second)
- sd (scalloped)
- sdk (sidekick)
- Sema2b (Semaphorin 2b)
- Ser (Serrate)
- serp (serpentine)
- shf (shifted)
- shg (shotgun)
- sinu (sinuous)
- sn (singed)
- spz3 (spatzle 3)
- Src42A (Src oncogene at 42A)
- ss (spineless)
- tkv (thickveins)
- tnc (tenectin)
- Tollo (tollo)
- ttk (tramtrack)
- tyn (trynity)
- uif (uninflatable)
- vari (varicose)
- wg (wingless)
- Wnt5 (Wnt oncogene analog 5)
- wus (wurst)
- Zip89B (Zinc/iron regulated transporter-related protein 89B)
